Organism: Homo sapiens
Source: ChEA3 tissue library, lung
Content: genes co-expressed with the factor in samples of this tissue

Co-expressed genes (300):
OR4A44P, OR8H3, MTATP6P14, RP11-511B23.4, MTCO1P43, RP11-321E2.7, ZNF736P8Y, AC083760.1, BRK1P2, RP11-421N10.1, USP9YP35, RPS28P1, KRTAP19-11P, RP11-332E19.1, RP5-1033K19.2, RPL37P21, RP11-285A15.1, CRYGGP, RP11-218E15.1, RP11-346K17.3, RP11-528A4.3, RP13-577H12.3, NDUFB2P1, RP11-58H15.3, SFPQP1,
RP11-485B17.10, CASP1P1, RP11-707M1.7, RPL30P9, DPRXP7, TOMM22P5, KRTAP19-8, OR5AN1, CIAO2AP1, RP11-684B20.1, RP11-136I13.2, RP4-800G7.3, OR10Q2P, TCEA1P1, OR8S21P, AC132479.4, TGIF2LY, POLR3KP1, PRR32, FAM90A16, DEFB121, H1-8, TAAR4P, MTND2P7, CCNG2P1,
RP3-508D13.1, UBE2WP1, OR5D3, OR5AC2, DPPA5P2, CTC-451A6.5, TBC1D3P4, RP3-425C14.7, SSX9P, RP1-92C4.1, RP5-1108M17.5, KRTAP10-11, RP1-180M12.1, CDRT15P10, RP11-281O15.2, RBMY1A3P, PCMTD1P1, RANP7, TUBB8P5, RAF1P1, CCNJP1, RFPL4AP7, RP11-15D14.1, OR5D18, MTND4P3,
PGAM1P1, NIPA2P5, CTC-436K13.4, RP11-467J12.3, CEACAMP4, OR4C4P, CTD-2183H9.7, AC009237.5, RP11-119H12.1, OR2H4P, HNRNPA3P13, CDY3P, USP9YP14, AC062016.1, OR5J2, OR6Y1, RP11-46D6.4, RP11-323C15.1, OR10A5, RP11-144M17.1, UTS2, MED15P5, RP11-74D3.2, RP11-294C11.10, AC006026.1,
AC011515.2, AC008264.4, RP11-747I9.1, RP11-504E21.1, RPL30P3, IMMP1LP1, FAM90A23, OR1F12P, RP11-113D19.9, CTC-523E23.10, OR7E145P, IFNA21, PRAMEF11, CDC42P5, RBMY2TP, RP11-126D17.1, RPS7P6, KRTAP10-10, OR4A21P, RP3-378P9.2, KRTAP4-3, RP11-578F21.2, OR7C1, AC093166.2, COPS8P3,
LYPLA2P3, RPUSD4, TRIM53CP, RP11-347H15.1, RP4-700A9.1, RP11-561N12.8, RP11-231I13.2, RPS17P15, HMGB1P30, VSX2, OR8B12, ENO1P3, GOT1L1, RP11-592H6.3, RP11-119H12.4, RP1-95L4.2, RP11-209D20.2, RP11-386B1.1, OR51F1, NACAP5, RP11-698E18.1, RP13-619I2.2, CTD-2516K3.3, CTC-320C6.1, IGLON5,
SERPINA13P, OR8F1P, PGCKA1, RP11-41L14.1, UBE2D3P1, USP9YP13, RP11-986E7.2, CTC-394G3.2, RP13-313G19.2, PRELID3BP6, OR7E33P, RGPD3, OR13C6P, ZNF705CP, TMEM167AP1, ADIPOR1P1, RP11-14K2.1, WHRN, MGAT2P1, PRAMEF2, CTD-2015B23.2, OR7E106P, AC016908.1, RPL7P28, RP11-349G13.3,
VDAC2P1, SIGLEC20P, KATNBL1P1, USP17L13, RPL3P11, RPS20P10, MRGPRX3, RP11-203F10.1, NKAIN3, HSPD1P15, AC019129.1, BEND3P2, RP1-197J16.2, RP11-502M1.1, RP11-1072N2.2, ACTG1P13, RP11-46I1.2, PHB1P18, OR1E1, AC002366.3, RPL5P2, HSFY3P, RP1-303A1.1, RP11-301G19.2, RGPD4,
AC012314.19, RPS20P21, TP53AIP1, RP11-114H24.2, PIEZO1P2, AC069213.4, RP11-458F8.1, OR4F17, RP11-572P18.2, RP11-157L10.1, ART2BP, RPL23AP38, OR2A13P, CYP4F27P, NOBOX, MMD2, THAP12P2, RBMXP4, HMGB4, TBPL2, AC133141.1, RP4-591B8.2, AC005786.3, RP1-136J15.5, CTD-2336O2.2,
VCF1, USP9YP2, SLC2A13P1, MARK2P6, ABC12-47964100C23.1, PPY2P, RPS5P3, SLC17A2, RP11-38O14.5, MTCO3P38, RP11-383G6.4, OR2V1, GHC-1077H7.2, RP11-432F4.2, HDAC1P1, BTF3P10, RP11-758H6.1, RP11-25J3.2, MTND2P13, MRGPRX2, CTC-512J14.7, RPL7AP31, CLUHP11, OFD1P8Y, RP1-253B10.2,
VN1R38P, TNFSF4, RP11-126O22.10, AL645728.1, YTHDF1P1, FFAR1, GPX5, RPL23AP62, RP11-164N20.2, CH17-164J11.1, AKAP4, HDGFL1, ZSCAN20, KRTAP19-1, RP11-546B8.6, RP11-748H22.2, SNX19P1, TRGJP1, CTB-179I1.1, ASTE1, RGPD8, RPL15P21, GDNF, ZNF587P1, BRD7P6,
GNG4, OTOP2, RP11-49G2.4, PSAT1P2, TKTL2, RP11-339F13.2, RP11-129B9.2, RP11-404G16.2, AC023271.1, JMJD6, SCGB2A2, VENTXP7, OR5P1P, GXYLT1P5, TUBB1P1, OR7E102P, TRBV19, RP11-497J7.4, CDY18P, CTB-52I2.3, OR5AC4P, RP11-101E5.7, RP11-46D6.5, OR51I1, KLC3

Transcription factor: MYF6 (myogenic factor 6)
